Organism: Mus musculus
Source: TFLink, small- and large-scale evidence

Targets (2):
- E2f1 (E2F transcription factor 1)
- Tfdp1 (transcription factor Dp 1)

Transcription factor: Sertad1 (SERTA domain containing 1)
